Kinase: MAPK6 (mitogen-activated protein kinase 6)
Species: Homo sapiens
Database: KEA3, PhosphoSitePlus 2021 library
Content: substrates from PhosphoSitePlus

Substrates (3):
NCOA3, MAPK6, TDP2
